Organism: Candida albicans SC5314
Source: Gene Ontology annotations
Aspect: biological process
Evidence codes: IBA biological aspect of ancestor; IEA electronic annotation

Genes annotated directly (2):
- CAALFM_C403140CA (Elongator subunit): acts upstream of or within, IEA
- MTO1: acts upstream of or within, IEA

Genes annotated directly: involved in, IBA (4):
- CAALFM_C112570CA (Elongator subunit)
- CAALFM_C200820WA (uncharacterized protein)
- KTI12 (Kti12p)
- TRM9 (tRNA (carboxymethyluridine(34)-5-O)-methyltransferase)

Further genes annotated to more specific terms (7):
- NCS2 (Ncs2p)
- SPL1 (Spl1p)
- CAALFM_C114330WA (tRNA-5-taurinomethyluridine 2-sulfurtransferase)
- CAALFM_C209960WA (thiosulfate sulfurtransferase)
- CAALFM_C401500WA (uncharacterized protein)
- ELP3 (Elongator subunit)
- UBA4 (Uba4p)

GO term: tRNA wobble uridine modification
The process in which a uridine at position 34 of a tRNA is post-transcriptionally modified. The wobble nucleoside of the tRNA sequence  (position 34) corresponds to the first position of the anticodon.
Identifier: GO:0002098
Parent terms: is a tRNA wobble base modification
Child terms with annotated genes: tRNA wobble position uridine thiolation (6); tRNA wobble base 5-methoxycarbonylmethyl-2-thiouridinylation (2); mitochondrial tRNA wobble uridine modification (2)
